Organism: Mus musculus
Source: MSigDB 2026.2.Mm, Mammalian Phenotype Ontology

Members (129):
- Abcb6 (ATP-binding cassette, sub-family B member 6)
- Ahsp (alpha hemoglobin stabilizing protein)
- Ar (androgen receptor)
- Arid3a (AT-rich interaction domain 3A)
- Atp4a (ATPase, H+/K+ exchanging, gastric, alpha polypeptide)
- Bcl11a (BCL11 transcription factor A)
- Blm (Bloom syndrome, RecQ like helicase)
- Bpgm (2,3-bisphosphoglycerate mutase)
- Brd1 (bromodomain containing 1)
- Cbfa2t3 (CBFA2/RUNX1 translocation partner 3)
- Ccbe1 (collagen and calcium binding EGF domains 1)
- Ccne1 (cyclin E1)
- Cd47 (CD47 antigen (Rh-related antigen, integrin-associated signal transducer))
- Cdc25a (cell division cycle 25A)
- Cdk5rap2 (CDK5 regulatory subunit associated protein 2)
- Cdk5rap3 (CDK5 regulatory subunit associated protein 3)
- Chd2 (chromodomain helicase DNA binding protein 2)
- Cpeb4 (cytoplasmic polyadenylation element binding protein 4)
- Dido1 (death inducer-obliterator 1)
- Dnase2a (deoxyribonuclease II alpha)
- Dyrk3 (dual-specificity tyrosine phosphorylation regulated kinase 3)
- E2f4 (E2F transcription factor 4)
- Egr1 (early growth response 1)
- Eif2ak1 (eukaryotic translation initiation factor 2 alpha kinase 1)
- Epb41 (erythrocyte membrane protein band 4.1)
- Epo (erythropoietin)
- Epor (erythropoietin receptor)
- Exoc6 (exocyst complex component 6)
- Fam210b
- Fancd2 (Fanconi anemia, complementation group D2)
- Fech (ferrochelatase)
- Fen1 (flap structure specific endonuclease 1)
- Flvcr1 (feline leukemia virus subgroup C cellular receptor 1)
- Gata1 (GATA binding protein 1)
- Gata2 (GATA binding protein 2)
- Gfi1b (growth factor independent 1B)
- Gimap5 (GTPase, IMAP family member 5)
- Gt(ROSA)26Sor (gene trap ROSA 26, Philippe Soriano)
- Hk1 (hexokinase 1)
- Hlx (H2.0-like homeobox)
- Hmgb3 (high mobility group box 3)
- Hoxb6 (homeobox B6)
- Icam4 (intercellular adhesion molecule 4)
- Ifng (interferon gamma)
- Ikzf1 (IKAROS family zinc finger 1)
- Il6st (interleukin 6 signal transducer)
- Inpp5d (inositol polyphosphate-5-phosphatase D)
- Irf2bp2 (interferon regulatory factor 2 binding protein 2)
- Irf8 (interferon regulatory factor 8)
- Jak2 (Janus kinase 2)
- Jak3 (Janus kinase 3)
- Jarid2 (jumonji and AT-rich interaction domain containing 2)
- Jmjd6 (jumonji domain containing 6)
- Kat6a (K(lysine) acetyltransferase 6A)
- Katnb1 (katanin p80 (WD40-containing) subunit B 1)
- Kit (Kit proto-oncogene receptor tyrosine kinase)
- Kitl (kit ligand)
- Klf1 (Kruppel-like transcription factor 1 (erythroid))
- Klf13 (Kruppel-like transcription factor 13)
- Lcn2 (lipocalin 2)
- Lhx2 (LIM homeobox protein 2)
- Lig1 (ligase I, DNA, ATP-dependent)
- Lrfn2 (leucine rich repeat and fibronectin type III domain containing 2)
- Maea (macrophage erythroblast attacher)
- Mapk14 (mitogen-activated protein kinase 14)
- Mcm3 (minichromosome maintenance complex component 3)
- Mfsd2b (MFSD2 lysolipid transporter B, sphingolipid)
- Mir144 (microRNA 144)
- Mir451a (microRNA 451a)
- Myb (Myb proto-oncogene, transcription factor)
- Ncor1 (nuclear receptor co-repressor 1)
- Nfe2l1 (nuclear factor, erythroid derived 2,-like 1)
- Nfkbia (nuclear factor of kappa light polypeptide gene enhancer in B cells inhibitor, alpha)
- Nmnat3 (nicotinamide nucleotide adenylyltransferase 3)
- Nprl2 (NPR2 like, GATOR1 complex subunit)
- Pgm3 (phosphoglucomutase 3)
- Picalm (phosphatidylinositol binding clathrin assembly protein)
- Pik3r1 (phosphoinositide-3-kinase regulatory subunit 1)
- Pim1 (Pim1, proto-oncogene, serine/threonine kinase)
- Pklr (pyruvate kinase liver and red blood cell)
- Pknox1 (Pbx/knotted 1 homeobox)
- Plek2 (pleckstrin 2)
- Pou2f1 (POU domain, class 2, transcription factor 1)
- Ppp1r15a (protein phosphatase 1, regulatory subunit 15A)
- Prdx2 (peroxiredoxin 2)
- Prkab1 (protein kinase, AMP-activated, beta 1 non-catalytic subunit)
- Ptpn2 (protein tyrosine phosphatase, non-receptor type 2)
- Ptprc (protein tyrosine phosphatase receptor type C)
- Rapgef2 (Rap guanine nucleotide exchange factor (GEF) 2)
- Rasa3 (RAS p21 protein activator 3)
- Rb1 (RB transcriptional corepressor 1)
- Rcor1 (REST corepressor 1)
- Relb (Relb proto-oncogene, NFKB subunit)
- Rnh1 (ribonuclease/angiogenin inhibitor 1)
- Rpl38 (ribosomal protein L38)
- Rps12 (ribosomal protein S12)
- Rps7 (ribosomal protein S7)
- Runx1 (runt related transcription factor 1)
- Safb (scaffold attachment factor B)
- Samd9l (sterile alpha motif domain containing 9-like)
- Senp1 (SUMO1/sentrin specific peptidase 1)
- Slc19a1 (solute carrier family 19 (folate transporter), member 1)
- Slc19a2 (solute carrier family 19 (thiamine transporter), member 2)
- Slc20a1 (solute carrier family 20, member 1)
- Slc48a1 (solute carrier family 48 (heme transporter), member 1)
- Slfn14 (schlafen 14)
- Son (Son DNA binding protein)
- Sos1 (SOS Ras/Rac guanine nucleotide exchange factor 1)
- Sp3 (trans-acting transcription factor 3)
- Spi1 (Spi-1 proto-oncogene)
- Spta1 (spectrin alpha, erythrocytic 1)
- St6galnac2 (ST6 (alpha-N-acetyl-neuraminyl-2,3-beta-galactosyl-1,3)-N-acetylgalactosaminide alpha-2,6-sialyltransferase 2)
- Steap3 (STEAP family member 3)
- Tal1 (T cell acute lymphocytic leukemia 1)
- Tcea1 (transcription elongation factor A (SII) 1)
- Tfrc (transferrin receptor)
- Tgfbr2 (transforming growth factor, beta receptor II)
- Tmcc2 (transmembrane and coiled-coil domains 2)
- Tmem14c (transmembrane protein 14C)
- Tmod3 (tropomodulin 3)
- Tpi1 (triosephosphate isomerase 1)
- Ttc7 (tetratricopeptide repeat domain 7)
- Ulk1 (unc-51 like kinase 1)
- Uros (uroporphyrinogen III synthase)
- Vhl (von Hippel-Lindau tumor suppressor)
- Wdr1 (WD repeat domain 1)
- Wipf1 (WAS/WASL interacting protein family, member 1)
- Xpo7 (exportin 7)
- Zfpm1 (zinc finger protein, multitype 1)

Gene list: MP_ABNORMAL_ERYTHROPOIESIS
any anomaly in the process of the formation of enucleated fetal and adult erythrocytes
Exact source: MP:0000245
